# end

Organism: Homo sapiens
Source: Harmonizome dataset GeneRIF Biological Term Annotations
Set type: biological term
Association: gene-biological term associations from literature-supported statements describing functions of genes
Measurement: association by literature curation

Genes (455):
ABCA4, ABCB1, ABCB11, ABCD1, ABL1, ACD, ACE, ACE2, ACTB, ADAM33, ADAMTS4, ADD1, ADIPOQ, ADRA1A, ADRA1B, ADRA1D, ADRB2, ADRB3, AFP, AGER, AGT, AGTR1, AICDA, AIM2, AKAP13,
AKR1B1, AKT2, ALB, ALDH2, AMACR, ANKS3, ANKS6, APBA3, APEX1, APLF, APOA1, APOB, APOL1, APP, AR, ARID1A, ATM, ATXN3, AURKB, AURKC, AZGP1, B2M, BAALC, BACE1, BBS1,
BCL2, BCLAF1, BHLHE40, BLM, BRCA1, BSG, BTK, C1D, C4B, CA2, CACNA1A, CALM1, CAMSAP3, CARM1, CARMIL1, CASP3, CASP8, CASP8AP2, CASR, CCL2, CCN2, CCNA2, CCND1, CCR5, CCR7,
CD163, CD209, CD34, CD36, CD8B, CDH2, CDK1, CDK2, CDK9, CDKAL1, CDKN1A, CDKN2A, CEACAM1, CEACAM3, CEACAM6, CENPA, CENPE, CEP152, CEP57, CEP63, CETP, CFH, CGA, CHGA, CHRM2,
CHRNA1, CHRNB2, CKM, CLCN1, CLEC4M, CLINT1, CLOCK, CNTN4, COL10A1, COL18A1, COL1A1, COL1A2, COL4A1, COL4A5, COMT, CPSF6, CPT1B, CRP, CRYAA, CSNK1E, CST3, CSTF3, CTC1, CTNNB1, CTSD,
CX3CR1, CXCL8, CYBA, CYBB, CYP19A1, CYP21A2, DCLRE1C, DDAH1, DEFA1, DIAPH3, DICER1, DLGAP5, DMD, DNAJA3, DND1, DNM2, DPP4, DSG1, DSPP, DST, DTNBP1, DUSP12, EDN2, EDN3, EFEMP1,
EIF3F, ELAC2, ELN, EPCAM, EPO, ERI1, ESR1, EVI5, EVL, EXO1, EZR, F13A1, F2, F8, FBN1, FBXO5, FCGR3B, FGA, FGF2, FGF23, FGFR1, FLNB, FLT1, FLT3, FMR1,
FN1, FUT2, GABRA1, GABRR1, GBA1, GFPT1, GRM2, GRM7, GSN, GSPT1, GSTM1, GSTT1, GSX2, HBA2, HCK, HIF1A, HLA-B, HLA-G, HMGB1, HNF1A, HNRNPC, HNRNPF, HNRNPK, HSF4, HSP90AA1,
HTR1A, HTR2A, HTR2C, IDS, IFNG, IGF1R, IGF2BP1, IGF2R, IL10, IL1A, IL1RN, IL3, IL33, IL33R, IL6, ILF2, ILF3, INO80, INS, IQGAP1, ITGB2, ITLN1, KCNB1, KCNH2, KCNJ1,
KCNJ11, KCNQ1OT1, KCNQ2, KDR, KHDRBS1, KIF16B, KIF18A, KIF2C, KIF6, KIFC1, KISS1, KLC1, LAMTOR2, LBR, LDLR, LIG1, LIG3, LIG4, LSM10, LYZ, MAP2K1, MAP3K3, MAPK1, MAPK14, MAPK3,
MAPRE1, MAPRE2, MAPT, MAST2, MCAM, MDC1, MEIS1, MGLL, MGMT, MIR122, MIR155, MIR16-1, MIR214, MIR223, MIR24-1, MIR3151, MIR320A, MIRLET7A1, MMP24, MMP7, MMP9, MRE11, MSN, MT-TI, MTAP,
MTREX, MTUS2, MYH7, MYH9, NAMPT, NBN, NCBP1, NCBP2, NCF1, NDC80, NELFA, NELFB, NELFCD, NELFE, NEWENTRY, NFKB1, NHEJ1, NIPBL, NOS1, NOS1AP, NOS2, NOS3, NPAT, NPHS2, NPM1,
NPPB, NRG1, NTRK1, NTRK2, NUMA1, OLR1, OXT, OXTR, PABPC1, PARP1, PARP3, PARS2, PCBP2, PDGFA, PDGFB, PDYN, PIK3R1, PIN4, PIP5K1C, PIWIL1, PKN2, PLA2G15, PLA2G4A, PLA2G6, PLA2G7,
PLEC, PLEKHA7, PLP1, PNKP, PNMT, PODXL, POLL, POLM, POLR2A, POT1, PPARG, PPP6C, PRKCA, PRKDC, PRLR, PRNP, PROK1, PSD, PTCD1, PTEN, PTGS2, PVT1, RAC1, RAC2, RAD50,
RAD52, RAP1A, RB1, RBBP8, RDX, RECQL4, RELN, RET, RFC1, RHOA, RHOH, RIF1, RIGI, RMRP, ROPN1, RPGR, RPL35, RSAD2, RUNX2, S100A7, S100A7A, S100A8, S100A9, S100B, SCNN1B,
SELE, SELL, SELPLG, SERPINA1, SERPINE1, SERPINF1, SH2D1A, SIRT1, SLAIN2, SLBP, SLC15A1, SLC22A1, SLC2A1, SLC30A5, SLC40A1, SLC6A4, SMARCA5, SMARCAD1, SMN2, SP1, SPP1, SQSTM1, SRRT, SRY, SSB,
STAB1, STAU1, STIL, STMN2, SUPT16H, TAP2, TARDBP, TBX19, TCF7L2, TCL1A, TDP1, TEN1, TERC, TERF2, TERF2IP, TERT, TG, TGFB1, TGM2, TGM5, TLR3, TMF1, TMOD1, TNF, TNFRSF10B,
TNFRSF1A, TNFSF10, TNNI3, TOP1, TOP2A, TP53, TRIM33, TRIO, TRPS1, TSHB, TUB, TUBA1A, U2AF2, UBE2C, UGT1A, UIMC1, UVRAG, VASP, VCAM1, VDAC1, VEGFA, VKORC1, VWF, WT1, XRCC1,
XRCC4, XRCC5, XRCC6, XRN2, ZMYND11
